# Contains genes upregulated between both CLN5 CRSPRi Guides and control

Organism: Homo sapiens
Source: Enrichr library Enrichr Users Contributed Lists 2020
Set type: gene lists contributed by users
Resource: https://maayanlab.cloud/Enrichr

Genes (128):
CRYGA MAGEA2B INHBB ATF3 MAGEA2 MAGEA6 WFDC12 OLIG2 CHAC1 OR8H3 PROK2 GFY CCL11 CDKN2C VXN SESN2 OR8H1 SCRG1 STC2 HOXA4 MYBPC1 EMC6 MASP1 CERKL POU3F3
TRIM60 DDIT3 PGC FBXO40 RDH5 LDHAL6A HJV OR6B3 OXT DLX4 CLRN1 PLUT NNMT CCL13 VCAM1 LBX2 LDHAL6B SULT1A4 GNG11 FABP7 GNG10 OR8G1 PSAT1 CYP19A1 RFX4
TRA RAPSN MAGEA10 UBL4B TRAT1 OR8H2 ACTG2 TBX2 SOX2-OT CPA2 SLCO1C1 SLC7A11 SDR9C7 SULT1A3 MNX1 MAGEA9 OVOL2 CXCL3 CNPY1 ADIPOQ CXCL2 LRRC63 TREML2 GPR4 CCL8
RBP2 SULT1A2 MAGEA9B VEGFA MIR125B2 MAGEA8 PANTR1 DDIT4 CD40LG CEBPB OR6B2 CA3 ELDR TRIM66 INHBE CXCL1 MAGEA12 SPHK1 SULT1A1 RHCG MAGEA4 MLC1 CALCA SCO2 GAST
SOSTDC1 ARL14EPL HHEX DCN NR2F1 MAGEA3 FAM89A SLC7A3 RSPO4 FOXJ1 CHRNA1 CRHR2 LRRC3C OAF GBX1 OR8G5 S1PR1 MEIG1 TRAC S100A16 SLURP1 PTX3 DBX1 SPATA22 ARL5C
MAGEA1 LDLRAD1 MAGEA11
